GO term: transepithelial chloride transport
Species: Canis lupus familiaris
Database: Gene Ontology annotations
Description: The directed movement of chloride ions from one side of an epithelium to the other.
Identifier: GO:0030321
Parent terms: is a chloride transport; is a transepithelial transport
Aspect: biological process
Evidence codes: IEA electronic annotation

Genes annotated directly (3):
- CELSR3 (cadherin EGF LAG seven-pass G-type receptor 3): involved in, IEA
- OSTM1 (osteoclastogenesis associated transmembrane protein 1): involved in, IEA
- SLC12A2 (solute carrier family 12 member 2): involved in, IEA
